Organism: Homo sapiens
Source: Gene Ontology annotations
Aspect: biological process
Evidence codes: IDA direct assay; IEA electronic annotation; ISS sequence or structural similarity

Genes annotated directly (8):
- NT5M (5',3'-nucleotidase, mitochondrial): involved in, IDA PMID:16004879
- DPYD (dihydropyrimidine dehydrogenase): involved in, IDA PMID:8083224; IEA
- NT5C (5', 3'-nucleotidase, cytosolic): involved in, ISS; IEA
- UPP1 (uridine phosphorylase 1): involved in, IEA
- DPYS (dihydropyrimidinase): involved in, IEA
- UPB1 (beta-ureidopropionase 1): involved in, IEA
- NT5C3A (5'-nucleotidase, cytosolic IIIA): involved in, IDA PMID:11795870
- UPP2 (uridine phosphorylase 2): involved in, IDA PMID:12849978; IEA

GO term: UMP catabolic process
The chemical reactions and pathways resulting in the breakdown of UMP, uridine monophosphate.
Identifier: GO:0046050
Synonyms: UMP breakdown; UMP catabolism; UMP degradation
Parent terms: is a pyrimidine ribonucleoside monophosphate catabolic process; is a pyrimidine ribonucleotide catabolic process; is a UMP metabolic process
